PD218597
Homo sapiens, Probes & Drugs

Targets (6):
- FFP: biochemical pActivity 4.1
- AMPC: biochemical pActivity 4.4
- PLK1 (polo like kinase 1): biochemical pActivity 5.76; cellular pActivity 5.76
- FBXO3 (F-box protein 3): biochemical pActivity 5.15
- GAA (alpha glucosidase): biochemical pActivity 4.3
- RORC (RAR related orphan receptor C): biochemical pActivity 4.7
